# NONHSAG038224

Organism: Homo sapiens
Source: miEAA, NPInter mature

microRNAs (3):
hsa-miR-129-5p, hsa-miR-409-5p, hsa-miR-96-5p
